# dominantly

Organism: Homo sapiens
Source: Harmonizome dataset GeneRIF Biological Term Annotations
Set type: biological term
Association: gene-biological term associations from literature-supported statements describing functions of genes
Measurement: association by literature curation

Genes (66):
TP53, FECH, SLC1A1, ALPL, EZH2, GLUD1, COL6A2, FH, TNFRSF1A, PPOX, LRRK2, RAP1A, ANK2, HMBS, COL6A1, PITX2, NLRP3, APP, CPOX, P2RX2, PCBD1, KCNJ11, VAMP1, CSF1R, FOXO1,
HNF1B, GH1, POU4F3, PTEN, HRAS, EFNB2, FASLG, POLE, TTBK2, MC3R, GCK, EIF4ENIF1, MST1R, GATA6, TEK, POLD1, VCP, PRNP, ARL6IP5, MT-ND5, CLCN1, WFS1, PSEN1, TARDBP, MFN2,
PARP1, EPHB4, AREG, KCNQ4, VHL, HIF1A, AKT1, COL4A1, CD38, TBP, MSX2, ALB, NKX2-5, APC, TIE1, COL11A2
